# fate

Organism: Homo sapiens
Source: Harmonizome dataset GeneRIF Biological Term Annotations
Set type: biological term
Association: gene-biological term associations from literature-supported statements describing functions of genes
Measurement: association by literature curation

Genes (314):
ABCA1, ABCB6, ABCC8, ABL1, ACSL5, ACVR2A, ACVRL1, ADM, ADRB2, AGO2, AKT1, ALDH1A1, ANXA2, AP1S2, APBA1, APBA2, APBA3, APEX1, APOA1, AREG, ARX, ASCL1, ATF3, ATF6, ATM,
AURKB, B2M, BASP1, BCL2, BCL2L1, BDKRB2, BIN1, BIRC5, BRAF, BRCA1, BRINP1, BUB1, C5AR1, CALCA, CASP2, CASP8, CBL, CCAR2, CCN3, CCNB1, CCND2, CD34, CD40, CDCA4, CDH1,
CDH2, CDK1, CDK2, CDKN1A, CDKN2AIP, CDX1, CDX2, CEBPD, CERK, CFTR, CHEK1, CLU, COL4A2, CPB2, CRIPTO, CTCF, CTNNB1, CTNNBIP1, CXCL1, CXCL8, DACH1, DDB2, DLK1, DLX1, DNM1L,
DSPP, DYRK1A, E2F1, EGFR, EIF4E, EIF4EBP1, EIF5A, ELAVL1, EN2, ENDOV, EP400, EPHB2, ERF, ERN1, ESR1, ETV6, EZR, F13A1, F3, F8, F9, FADD, FAS, FATE1, FCGRT,
FEM1A, FGF10, FGF2, FMR1, FOXA2, FOXP3, GATA3, GATA4, GDF15, GMNN, GPC4, GRM4, GSK3B, GTF2I, H2AX, H3C2, HAVCR2, HDAC2, HDAC5, HES1, HES5, HEXIM1, HGF, HIF1A, HIF1AN,
HIPK2, HNRNPD, HOXB1, HRAS, HSPA5, IBTK, ID1, ID3, IFNA1, IFNB1, IFNG, IGF1, IGF2BP1, IL17RD, IL1B, IL4, IL7, IRF3, ITGA6, JAK2, JARID2, JUN, KAT5, KAT8, KHDRBS1,
KITLG, KLF4, KLRC1, KLRK1, KMT2A, KRAS, LATS2, LDLR, LGALS9, LRP5, MAFB, MAP3K7, MAPK1, MAPK14, MAPK3, MAPK8, MAPKAPK5, MCAM, MCL1, MDM2, MECP2, MET, MIR126, MIR137, MIR145,
MIR155, MIR204, MIR223, MIR299, MIR30C2, MIR31, MIR335, MLLT3, MMP2, MTA3, MUC1, MVB12A, MVB12B, MYC, MYCN, NANOG, NEDD4, NEWENTRY, NFKB1, NKX2-2, NME1, NOTCH1, NR2F2, NRL, NUMB,
NUP107, NUPR1, OTX2, PABPC1, PANX3, PARK7, PARP1, PARP3, PAX3, PAX6, PCGF1, PDCD1, PDCD4, PDGFRA, PDGFRB, PDPK1, PIK3CA, PIN1, POU4F2, POU5F1, PPARD, PPARG, PPARGC1A, PPIA, PPP1R15A,
PRDM16, PRF1, PRKCA, PRKCB, PRKCD, PRMT5, PRNP, PROM1, PROX1, PTBP1, PTEN, PTF1A, PTPN11, PTPN14, RAB5A, RAB7A, RAC1, RAF1, RB1, RBFOX1, RBM5, RBX1, REL, REN, RGS3,
RHOA, RIN1, RMST, ROCK1, RPS6KA4, RPS6KA5, RUNX1, RUNX1T1, RUNX2, SENP3, SGPL1, SHC1, SHH, SIRT1, SIRT3, SLC25A12, SMAD7, SNCA, SOX1, SOX10, SOX17, SOX2, SOX9, SP7, SPI1,
SPINT1, SREBF1, SRSF1, SRSF2, STAT3, STAT5A, STAT6, TCF7L2, TERT, TGFB1, TGFBR2, TMEM109, TNFRSF10B, TNFRSF9, TOP2A, TOP2B, TP53, TP53AIP1, TP63, TP73, TRAF6, TRIM33, TSLP, TTR, TWIST1,
UPF1, USP14, USP9X, VEGFA, WBP1, WDR62, WNT7A, WT1, XBP1, YBX1, YWHAE, YWHAZ, ZFP42, ZYX
